# Abnormal Amino Acid Level MP:0005332

Organism: Mus musculus
Source: Enrichr library MGI Mammalian Phenotype Level 4 2024
Set type: genes associated with a phenotype
Resource: http://www.informatics.jax.org/

Genes (33):
Ddah1, Cbs, Bckdk, Tdo2, Maf1, Aldh7a1, Pah, Hcfc1, Gjb6, Mtrr, Atg5, Slc25a13, Slc22a4, L2hgdh, Pank1, Slc43a2, Pycr2, Cltrn, Slc38a3, Hip1, Gpt2, Slc16a10, Lpar1, Gamt, Otc,
Rgn, Mthfd1, Gnmt, Fah, Acadvl, Pdxp, Slc7a10, Slc46a1
